Organism: Homo sapiens
Source: ChEA3 tissue library, osteoblast
Content: genes co-expressed with the factor in samples of this tissue

Co-expressed genes (300):
SCCPDH, USP25, MDFIC, BMS1P3, UBTD2, NAB1, DOK6, ARHGAP21, STK17A, EMC2, ZNF664, SEC22C, GALNT1, KLF3, CHRD, GAS2, OLFML2A, RP11-96C23.11, AUTS2, OLFML1, ZC3H12B, IGFBP5, LURAP1L, SESTD1, PRKD3,
PER3, SLC12A1, CAMK1D, SLC30A1, ZNF559, ALCAM, SLC35A1, TCEA1, FGF7, RFX3, AMACR, ST6GALNAC2, CCNI, RP11-310H4.6, KIF28P, FOXC1, PTPRG, SLC5A9, PLCE1, RCBTB2, LEPR, THPO, KCND3, RP11-266L9.6, FGF18,
LAMP5, SNX21, MYLIP, PRRX1, FAM135A, C11orf87, COL14A1, SMIM14, ZNF502, ANK2, SCML2P2, NPR3, NGEF, ALDH3A2, PPM1A, KLF4, RANBP9, PLCL1, SESN3, BMI1, PDE8A, DDAH2, IL18RAP, PLPP3, HDAC4,
CDC50B, FEZ1, CNTNAP2, SLC4A4, ADCY2, PGAP1, FLRT3, ZIC1, ARL13B, TRABD2B, NEO1, SNRNP48, GPBP1, UNC5D, PLXNA4, NR1D2, ARL14EP, PPP4R3B, TMEM50A, GPCPD1, TMOD3, SLITRK6, GUCY1B1, FNDC1, MEGF9,
ZNF300, JAKMIP3, LZIC, ZNF214, PIGK, ZBTB14, EYA4, GHR, GMDS, GABPA, RNF13, C21orf140, SERPINI1, TFAMP1, MN1, RP11-30L15.4, NEK1, SLC2A12, RNFT1, KIAA1217, PALM, EPM2A, SHISAL1, ZIC4, IFT80,
TGM5, RALGPS1, FAT4, RBMS1, ZCWPW1, FAM20B, CEP68, GNAL, ATP6V1G1P7, ZFP62, CMKLR1, PLXNA2, IFT38, VPS36, FBXO11, ZNF10, MID1, SEPSECS, EFCAB7, ZFP90, RP11-266L9.3, SLC23A2, MYLK4, ZMYND11, CHPT1,
ZMYND15, ZNF33A, COMMD2, RASSF2, ADSS2, ZNF704, KLHL13, NAALADL2, ARHGAP5, SH3YL1, ROCK2, MFAP5, RP3-454G6.2, RP11-214K3.5, UBE2D4, AC132008.1, ZNF181, RCAN2, SPTLC3, ECM2, IGF1, CGGBP1, DLG2, SENP7, TRMT5,
TIMP2, NHLRC2, PIH1D2, RSPO2, GAB1, GORAB, ACOT12, CCPG1, LRP11, LATS1, ZNF204P, LCMT1, GNPDA2, INSYN1, MYO5B, SSPN, BEND6, CIBAR1, RP11-154D6.2, KCTD6, RP11-795F19.5, KAZN, ECRG4, GLIS2, ZMYND12,
PSD2, KIAA0232, EBAG9, HMGB3P20, ITGBL1, ZNF706, SOX6, ATPSCKMT, CYYR1, METTL14, AC112198.1, SETD6, RP11-73B2.6, ZNF354C, DLX6, PEBP4, KRT16, TUBBP6, CLEC4A, IMPG1, TLL2, AK1, LMBRD1, SANBR, ZSCAN26,
DIS3L, ARHGAP28, TRPA1, RIMKLB, SERAC1, RAB30, WASL, SLC38A2, SETBP1, FXYD1, C5, FGF14, PI16, PTGER4, SYBU, WDR35, XX-CR54.1, RP11-212D19.5, FRMD4B, ETAA1, PLEKHG4, BTLA, PDE8B, PSAT1, FOS,
CCDC39, TEAD1, SCGB2B2, DESI2, CHMP1B, KLHL42, POGLUT3, FBXL3, ATP5PBP5, FGFR2, RWDD4, STAG1, INSRR, XPOT, TNRC6C, SLC66A3, PFN1P4, DCUN1D1, RCOR3, PCDHGB7, GPR20, SYT11, FAM8A1, SP4, PDE7B,
COL8A2, CTD-2623N2.3, ZNF677, AHNAK, PMS1, OR2C3, FLRT2, PAQR5, CXCL16, DYNC2LI1, ZMIZ1, FAM13C, TBPL1, FGF9, MYNN, VAMP4, KRAS, FBXL17, WDSUB1, PCDHB13, PABIR1, ELK4, ZNF441, MTX3, BICRAL

Transcription factor: ZNF501 (zinc finger protein 501)
